Relations of Homo sapiens MAP4 in MSigDB transcription factor motif sets, through Pathway Commons

MAP4 has its expression controlled by AR; CEBPA; DDIT3; EBF2; GATA3; HLF; JUN; MAFG; MAZ; MYB; NFE2; NFE2L1; NFIL3; NKX2-1; PAX4; PTF1A; REL; SP1; TFAP2A; TLX2; TP53 [PMID 19946333]; VSX1; ZHX2; ZIC2.